Organism: Homo sapiens
Source: miEAA, miRTarBase mature

microRNAs (7):
- hsa-miR-127-5p
- hsa-miR-192-5p
- hsa-miR-19b-3p
- hsa-miR-21-5p
- hsa-miR-218-5p
- hsa-miR-23a-3p
- hsa-miR-485-5p

microRNA set: USP34
